Organism: Mus musculus
Source: miEAA, NPInter mature

microRNAs (22):
- mmu-miR-125b-2-3p
- mmu-miR-138-5p
- mmu-miR-139-3p
- mmu-miR-1904
- mmu-miR-1931
- mmu-miR-194-5p
- mmu-miR-1981-5p
- mmu-miR-22-3p
- mmu-miR-296-3p
- mmu-miR-30a-3p
- mmu-miR-30b-3p
- mmu-miR-30c-2-3p
- mmu-miR-30d-5p
- mmu-miR-30e-3p
- mmu-miR-331-3p
- mmu-miR-3470a
- mmu-miR-384-3p
- mmu-miR-432
- mmu-miR-452-3p
- mmu-miR-540-3p
- mmu-miR-546
- mmu-miR-710

microRNA set: Ptpn2
